Berger disease
Homo sapiens, Enrichr library Rare Diseases AutoRIF Gene Lists

Set type: genes associated with a disease
Resource: https://amp.pharm.mssm.edu/geneshot/

Genes (105):
- ABCD1 (ATP binding cassette subfamily D member 1)
- ABO (ABO, alpha 1-3-N-acetylgalactosaminyltransferase and alpha 1-3-galactosyltransferase)
- ACE (angiotensin I converting enzyme)
- ACR (acrosin)
- AGT (angiotensinogen)
- ALB (albumin)
- ANG (angiogenin)
- APC (APC regulator of Wnt signaling pathway)
- APOE (apolipoprotein E)
- APP (amyloid beta precursor protein)
- AQP4 (aquaporin 4)
- ARC (activity regulated cytoskeleton associated protein)
- BAD (BCL2 associated agonist of cell death)
- BAX (BCL2 associated X, apoptosis regulator)
- BCR (BCR activator of RhoGEF and GTPase)
- BRAF (B-Raf proto-oncogene, serine/threonine kinase)
- BRCA1 (BRCA1 DNA repair associated)
- BRCA2 (BRCA2 DNA repair associated)
- C1GALT1 (core 1 synthase, glycoprotein-N-acetylgalactosamine 3-beta-galactosyltransferase 1)
- C1GALT1C1 (C1GALT1 specific chaperone 1)
- C3 (complement C3)
- C4B (complement C4B (Chido/Rodgers blood group))
- C5 (complement C5)
- CAD (carbamoyl-phosphate synthetase 2, aspartate transcarbamylase, and dihydroorotase)
- CASP3 (caspase 3)
- CAST (calpastatin)
- CCL2 (C-C motif chemokine ligand 2)
- CD14 (CD14 molecule)
- CD19 (CD19 molecule)
- CD34 (CD34 molecule)
- CD4 (CD4 molecule)
- CD40 (CD40 molecule)
- CD44 (CD44 molecule (IN blood group))
- CD68 (CD68 molecule)
- CDKN2A (cyclin dependent kinase inhibitor 2A)
- CFH (complement factor H)
- CGN (cingulin)
- CIC (capicua transcriptional repressor)
- CRP (C-reactive protein)
- CXCR4 (C-X-C motif chemokine receptor 4)
- DBP (D-box binding PAR bZIP transcription factor)
- EFS (embryonal Fyn-associated substrate)
- EGF (epidermal growth factor)
- EGFR (epidermal growth factor receptor)
- ERBB2 (erb-b2 receptor tyrosine kinase 2)
- ERG (ETS transcription factor ERG)
- FAS (Fas cell surface death receptor)
- FEV (FEV transcription factor, ETS family member)
- GAL (galanin and GMAP prepropeptide)
- GALE (UDP-galactose-4-epimerase)
- GAN (gigaxonin)
- GNS (glucosamine (N-acetyl)-6-sulfatase)
- HBA1 (hemoglobin subunit alpha 1)
- HLA-B (major histocompatibility complex, class I, B)
- HMOX1 (heme oxygenase 1)
- HP (haptoglobin)
- ICAM1 (intercellular adhesion molecule 1)
- IL10 (interleukin 10)
- IL17C (interleukin 17C)
- IL1RN (interleukin 1 receptor antagonist)
- IL6 (interleukin 6)
- INS (insulin)
- ITCH (itchy E3 ubiquitin protein ligase)
- KIT (KIT proto-oncogene, receptor tyrosine kinase)
- KRAS (KRas proto-oncogene, GTPase)
- KY (kyphoscoliosis peptidase)
- LCN2 (lipocalin 2)
- MAK (male germ cell associated kinase)
- MAL (mal, T cell differentiation protein (MAL blood group))
- MBP (myelin basic protein)
- MEST (mesoderm specific transcript)
- MIP (major intrinsic protein of lens fiber)
- MKI67 (marker of proliferation Ki-67)
- MOG (myelin oligodendrocyte glycoprotein)
- MPO (myeloperoxidase)
- MTOR (mechanistic target of rapamycin kinase)
- MYC (MYC proto-oncogene, bHLH transcription factor)
- NODAL (nodal growth differentiation factor)
- NPHS2 (NPHS2 stomatin family member, podocin)
- PAH (phenylalanine hydroxylase)
- PCNA (proliferating cell nuclear antigen)
- PIGA (phosphatidylinositol glycan anchor biosynthesis class A)
- PIGN (phosphatidylinositol glycan anchor biosynthesis class N)
- PKD2 (polycystin 2, transient receptor potential cation channel)
- PML (PML nuclear body scaffold)
- POLE (DNA polymerase epsilon, catalytic subunit)
- PRKN (parkin RBR E3 ubiquitin protein ligase)
- PTEN (phosphatase and tensin homolog)
- PTGS2 (prostaglandin-endoperoxide synthase 2)
- PTS (6-pyruvoyltetrahydropterin synthase)
- REN (renin)
- RHO (rhodopsin)
- SCT (secretin)
- SERPINB7 (serpin family B member 7)
- SOD1 (superoxide dismutase 1)
- TERT (telomerase reverse transcriptase)
- TG (thyroglobulin)
- TGFB1 (transforming growth factor beta 1)
- TLE5 (TLE family member 5, transcriptional modulator)
- TLR4 (toll like receptor 4)
- TLR9 (toll like receptor 9)
- TNF (tumor necrosis factor)
- TP53 (tumor protein p53)
- TTPA (alpha tocopherol transfer protein)
- VEGFA (vascular endothelial growth factor A)
